# MELHO

Organism: Homo sapiens
Source: Harmonizome dataset CCLE Cell Line Gene Mutation Profiles
Set type: cell line
Association: gene-cell line associations by mutation of gene in cell line
Measurement: gene mutation by hybrid capture sequencing

Human melanoma; established from the primary tumor of a woman with melanoma in 1976; cells express mRNA of the oncogene c-myc. (BRENDA Tissue and Enzyme Source Ontology, BTO_0001587)

Genes (84):
ACACA, ADAM28, ADAM29, ADGRB3, ADK, AKAP12, AKAP9, ALPK2, ARAF, ARNT, ATP11A, BRAF, BRD2, CASP4, CHRNA5, CIT, CLTCL1, COL18A1, COL3A1, CTBP2, DNAH8, EDN1, EIF4A1, ELF4, EPHA6,
ERBB2, FGFR3, FLI1, FLT4, FMN2, FN1, FYN, GRIA3, GUCY2C, HNF1A, ILK, IRAK1, KAT6B, KLK7, LIMK1, MAML2, MAML3, MAP2K4, MAP3K13, MAP3K14, MAP3K4, MAPKAPK3, MAPKBP1, MARK2, MARS1,
MECOM, MLLT3, MYO3B, MYT1, NCAM1, NEK3, NIPBL, NR1H2, OBSCN, PAX3, PDE4DIP, PDGFRA, PDK4, PIK3C2G, POU2AF1, PRKDC, PSIP1, PTEN, RBL1, RBPJ, RIPK3, ROS1, RPS6KA5, RPS6KL1, SIRAL2,
STK31, STYK1, TNK2, TP63, TRPM7, TTN, UNC13C, VEGFC, WDHD1
